Compound: ropsacitinib
Species: Homo sapiens
Database: Probes & Drugs

Targets (4):
- TYK2 (tyrosine kinase 2): inhibitor; biochemical pActivity 7.8; cellular pActivity 7.82; drug target
- JAK1 (Janus kinase 1): biochemical pActivity 6.42
- JAK2 (Janus kinase 2): biochemical pActivity 7.13
- JAK3 (Janus kinase 3): cellular pActivity 5.32
